Mycobacterium RNA polymerase (MycB RNAP)
Therapeutic Target Database, successful target

Gene: MycB rpoA; MycB rpoB; MycB rpoC; MycB rpoZ
Synonyms: Transcriptase; RNAP; RNA polymerase; Mycobacterium DNA-directed RNA polymerase
Function: DNA-dependent RNA polymerase catalyzes the transcription of DNA into RNA using the four ribonucleoside triphosphates as substrates.

Drugs by highest clinical status
Approved: Rifamycin (inhibitor)
Registered: Favipiravir (modulator)
Phase 2: TAS-106 (modulator)
Discontinued in Phase 2: JTK-003 (inhibitor)
Discontinued in Phase 1: R-1479 (inhibitor); XTL-2125 (modulator)
